Organism: Homo sapiens
Source: Enrichr library lncHUB lncRNA Co-Expression
Set type: genes whose expression correlates most with the named gene across public RNA-seq samples
Resource: https://amp.pharm.mssm.edu/lnchub/

Genes (100):
TNRC6B, RASGRP2, RGS18, IRAK3, CLEC12A, TMPPE, ATG16L2, ATXN7L1, FLT3, PIWIL4, TSPAN32, DIP2A, NUTM2G, BIN2, SIRPB2, ADPGK, SPDYE16, SPDYE5, ADGRE2, PLEK, AGO4, SPDYE1, SRGN, SPDYE9, GRK2,
TSSK4, NLRP3, MIS18BP1, PEAK3, PIAS1, MACROH2A1, NPIPB9, SPDYE6, BTBD18, P2RX1, P2RY8, PIK3CG, ATP6V0A2, KMT2D, MPHOSPH9, NCKAP1L, NDST2, LCP1, EVI2B, RASGRP4, PIKFYVE, ATP8B4, TEC, CSF3R, SPDYE2B,
CCDC200, MYO1F, RBM14, ZNF169, PRAM1, C11orf21, TAOK3, LINGO3, DOCK2, S100Z, IL17RA, GOLGA8H, SPN, DENND3, PIEZO1, SPATA1, C16orf54, RAB44, GOLGA8Q, NPIPB5, ARRDC5, PLCB2, EAF2, INPP5D, TEX52,
GOLGA8K, PARVG, CD33, HELB, CNTRL, ZNF852, GAB3, PRSS57, NFE2, HSH2D, EBLN2, DOCK8, ZNF609, GOLGA8R, SLC71A3P, ARL17A, DOK3, SPDYE21, SPDYE2, OGT, LRRC37A, ARL17B, GAPT, NPIPB8, ITGA4

Gene list: ADPGK-AS1
